Bardet-Biedl syndrome 9
Rattus norvegicus, Rat Genome Database disease ontology annotations

A Bardet-Biedl syndrome that has material basis in homozygosity or compound heterozygosity for mutations in the PTHB1 gene on chromosome 7p14.

Identifier: DOID:0110131
Synonyms: BBS9; BBS9-related ciliopathy; BBS9-related condition
Parent terms: is a Bardet-Biedl syndrome
Evidence codes: ISO sequence orthology

Genes annotated directly (2):
- Bbs9 (Bardet-Biedl syndrome 9): ISO from CTD; ISO from OMIM; ISO from ClinVar PMID:16199547
- Nf1 (neurofibromin 1): ISO from ClinVar PMID:10712197
